GO0060292 long term synaptic depression
Mus musculus, miEAA, miRWalk GO mature

microRNAs (27):
mmu-miR-19b-3p, mmu-miR-425-5p, mmu-miR-124-3p, mmu-miR-301b-3p, mmu-miR-24-3p, mmu-miR-26a-5p, mmu-miR-9-5p, mmu-miR-21a-5p, mmu-miR-486a-5p, mmu-miR-181a-5p, mmu-miR-1a-3p, mmu-miR-7b-5p, mmu-miR-362-5p, mmu-miR-324-3p, mmu-miR-297a-5p, mmu-let-7b-5p, mmu-miR-217-5p, mmu-miR-20a-5p, mmu-miR-17-5p, mmu-miR-216a-5p, mmu-miR-15a-5p, mmu-miR-758-3p, mmu-miR-214-3p, mmu-miR-18a-5p, mmu-miR-340-5p,
mmu-miR-133a-3p, mmu-miR-205-5p
